# TLX1 human tf ARCHS4 coexpression

Organism: Homo sapiens
Source: Enrichr library ARCHS4 TFs Coexp
Set type: genes whose expression correlates most with the named gene across public RNA-seq samples
Resource: http://amp.pharm.mssm.edu/archs4

Genes (299):
ABCB1, AC025263.3, AC093724.2, AEN, AKAP8L, AKT2, ALYREF, AMH, ARFGAP1, ARHGAP39, ATAD3A, ATAD3B, ATF4, ATN1, ATP13A1, ATP6V1B1, ATXN2L, B4GALNT4, BCOR, BOP1, BRD2, BRI3BP, BTBD2, C21orf58, C3orf85,
CAPN15, CDC42EP1, CDK16, CDKN2A, CDT1, CEACAM20, CEBPE, CEBPG, CEP170B, CHAF1A, CHERP, CHTF18, CKB, CLEC4F, CLUH, CNOT3, COCH, CPSF1, CRACR2B, CSNK1E, CTB-50L17.10, DAZAP1, DCXR, DDX11, DDX54,
DHFR, DONSON, DUS1L, E2F1, E4F1, EEF2, EME2, ENTR1, ESPL1, ETV3L, EXO1, FANCA, FBRSL1, FBXL19, FBXO17, FKBP4, FLT4, FOXC1, FOXM1, FOXP4, GATD3, GCN1, GFER, GPS1, GRAMD1A,
GSK3A, GTF3C1, H2AX, HAUS5, HCFC1, HES4, HMX1, HNRNPAB, HNRNPL, HNRNPUL1, HOXA10, HOXA11, HOXA13, HOXA5, HOXA9, HOXB6, HOXB9, HOXC13, HOXC4, HOXC9, HOXD10, HOXD11, HOXD13, HOXD9, ILF3,
INO80E, IQGAP3, IRAK1, IRF2BP1, IRS4, ISL2, ISYNA1, JAG2, JMJD4, KCNQ4, KCTD15, KDM5C, KHSRP, KLHL15, KLHL17, KMT2B, KMT5A, LARGE2, LINC02693, LMNB2, LRP3, LRRC45, LSR, LZTS2, MALL,
MALRD1, MANEAL, MAP3K10, MAZ, MBD3, MCIDAS, MCM7, MDC1, MGAM2, MKI67, MNX1, MRPL12, MRPL4, MRPS2, MRPS34, MTA1, MTCO1P40, MYBBP1A, MYBL2, NBPF1, NBPF4, NBPF5P, NCR3LG1, NDOR1, NEURL4,
NKX2-4, NLE1, NME3, NME4, NOC2L, NT5C3B, NT5DC2, NXPH4, OPLAH, PA2G4, PAK4, PAQR4, PARP1, PDXDC1, PDZK1P1, PELP1, PES1, PGAM5, PGGHG, PHB2, PKMYT1, PKN3, PMAIP1, POLDIP2, POLE,
PPP1R16A, PPP5C, PRDM13, PRPF8, PRR22, PRRC2A, PRRC2B, PSMD8, PTBP1, PWP2, RABL6, RAC3, RANBP1, RBM42, RECQL4, RHOT2, RHPN1, RNF186, RNF187, RNF40, RNPS1, RP11-1223D19.2, RP11-123K3.4, RP11-141C7.5, RP11-250H24.2,
RP11-64D22.5, RP11-77K12.5, RP11-84A14.6, RP11-958N24.2, RP6-24A23.6, RPL4, RPS10, RPS2P5, RPS4X, RRP1, RRP1B, SAMD11, SAMD4B, SAPCD2, SBF1, SCML1, SCRIB, SEC16B, SENP3, SESN2, SETD1A, SF3A2, SHMT2, SLC1A5, SLC25A1,
SLC25A10, SLC37A4, SLC5A6, SLFN11, SMARCD1, SMC1A, SMG5, SNAPC4, SNRPA, SNRPB, SPEN, SRCAP, SRM, SRRM2, SRRT, SSRP1, STK11, STRN4, STUB1, SULT1A3, SULT1A4, SUPT5H, TAOK2, TBCD, TBX1,
TCOF1, TELO2, THOP1, TICRR, TIMM50, TLX3, TMEM132E, TMEM201, TMEM259, TNPO2, TOMM20, TOMM40, TONSL, TOP3B, TRAP1, TRIM11, TRIM28, TRMT2A, TRMT61A, TRRAP, TTLL12, U2AF2, UBA2, UBALD1, UBE2M,
UBE2S, URB2, USF2, VARS1, VAX2, WDR5, WDR62, WIZ, XRCC3, YBX1, ZBED3, ZBTB12, ZBTB45P1, ZMYND19, ZNF282, ZNF512B, ZNF598, ZNF629, ZNF664, ZNF703, ZNF711, ZNF768, ZNF777, ZSWIM8
